Organism: Rattus norvegicus
Source: Rat Genome Database disease ontology annotations
Evidence codes: ISO sequence orthology

Genes annotated directly (1):
- Pnlip: ISO from OMIM; ISO from ClinVar PMID:17576681

Disease: Pancreatic Lipase Deficiency
Identifier: DOID:9006405
Synonyms: PANCREATIC COLIPASE DEFICIENCY; PANCREATIC TRIACYLGLYCEROL LIPASE DEFICIENCY; PNLIPD; PNLIP-RELATED CONDITION
Parent terms: is a pancreas disease; is a lipid metabolism disorder
